microRNA set: SUMO2
Species: Homo sapiens
Database: miEAA, TransmiR Transcription factors precursor

microRNAs (740):
hsa-let-7c, hsa-let-7e, hsa-let-7g, hsa-let-7i, hsa-mir-1-2, hsa-mir-101-1, hsa-mir-10392, hsa-mir-10394, hsa-mir-10395, hsa-mir-10396a, hsa-mir-10397, hsa-mir-10398, hsa-mir-10399, hsa-mir-103a-1, hsa-mir-10400, hsa-mir-10522, hsa-mir-106a, hsa-mir-106b, hsa-mir-1178, hsa-mir-1180, hsa-mir-1182, hsa-mir-1183, hsa-mir-1184-1, hsa-mir-1185-1, hsa-mir-1185-2,
hsa-mir-1199, hsa-mir-1200, hsa-mir-1203, hsa-mir-1204, hsa-mir-1205, hsa-mir-1206, hsa-mir-1207, hsa-mir-12119, hsa-mir-12122, hsa-mir-12127, hsa-mir-12132, hsa-mir-12136, hsa-mir-1226, hsa-mir-1227, hsa-mir-1229, hsa-mir-1231, hsa-mir-1233-1, hsa-mir-1234, hsa-mir-1236, hsa-mir-1238, hsa-mir-1244-1, hsa-mir-1248, hsa-mir-1252, hsa-mir-1256, hsa-mir-125a,
hsa-mir-125b-2, hsa-mir-126, hsa-mir-1271, hsa-mir-1273c, hsa-mir-1276, hsa-mir-1277, hsa-mir-1278, hsa-mir-1279, hsa-mir-1281, hsa-mir-1284, hsa-mir-1285-1, hsa-mir-1286, hsa-mir-1288, hsa-mir-1289-2, hsa-mir-129-1, hsa-mir-1290, hsa-mir-1291, hsa-mir-1293, hsa-mir-1294, hsa-mir-1296, hsa-mir-1302-10, hsa-mir-1302-11, hsa-mir-1302-2, hsa-mir-1302-3, hsa-mir-1302-4,
hsa-mir-1302-5, hsa-mir-1303, hsa-mir-1304, hsa-mir-1306, hsa-mir-1307, hsa-mir-130b, hsa-mir-132, hsa-mir-1322, hsa-mir-133a-1, hsa-mir-1343, hsa-mir-138-1, hsa-mir-139, hsa-mir-144, hsa-mir-146b, hsa-mir-1470, hsa-mir-1471, hsa-mir-147b, hsa-mir-148b, hsa-mir-151a, hsa-mir-153-1, hsa-mir-1538, hsa-mir-15a, hsa-mir-15b, hsa-mir-16-1, hsa-mir-16-2,
hsa-mir-17, hsa-mir-1825, hsa-mir-1843, hsa-mir-186, hsa-mir-18a, hsa-mir-18b, hsa-mir-1908, hsa-mir-1909, hsa-mir-1914, hsa-mir-1915, hsa-mir-193a, hsa-mir-195, hsa-mir-196b, hsa-mir-1976, hsa-mir-199a-1, hsa-mir-19a, hsa-mir-19b-1, hsa-mir-19b-2, hsa-mir-203a, hsa-mir-203b, hsa-mir-20a, hsa-mir-20b, hsa-mir-21, hsa-mir-212, hsa-mir-219a-1,
hsa-mir-22, hsa-mir-2277, hsa-mir-2278, hsa-mir-2355, hsa-mir-2392, hsa-mir-23b, hsa-mir-23c, hsa-mir-24-1, hsa-mir-2467, hsa-mir-25, hsa-mir-26a-1, hsa-mir-26a-2, hsa-mir-26b, hsa-mir-27b, hsa-mir-28, hsa-mir-2861, hsa-mir-2909, hsa-mir-29a, hsa-mir-29b-1, hsa-mir-29b-2, hsa-mir-29c, hsa-mir-301a, hsa-mir-301b, hsa-mir-3064, hsa-mir-30a,
hsa-mir-30b, hsa-mir-30c-1, hsa-mir-30c-2, hsa-mir-30d, hsa-mir-30e, hsa-mir-3115, hsa-mir-3117, hsa-mir-3120, hsa-mir-3121, hsa-mir-3122, hsa-mir-3124, hsa-mir-3127, hsa-mir-3128, hsa-mir-3130-2, hsa-mir-3132, hsa-mir-3134, hsa-mir-3135a, hsa-mir-3137, hsa-mir-3138, hsa-mir-3140, hsa-mir-3141, hsa-mir-3143, hsa-mir-3146, hsa-mir-3150a, hsa-mir-3152,
hsa-mir-3153, hsa-mir-3157, hsa-mir-3159, hsa-mir-3160-1, hsa-mir-3162, hsa-mir-3163, hsa-mir-3165, hsa-mir-3170, hsa-mir-3173, hsa-mir-3175, hsa-mir-3176, hsa-mir-3177, hsa-mir-3179-1, hsa-mir-3179-4, hsa-mir-3180-1, hsa-mir-3180-2, hsa-mir-3180-3, hsa-mir-3183, hsa-mir-3184, hsa-mir-3185, hsa-mir-3188, hsa-mir-3189, hsa-mir-3190, hsa-mir-3191, hsa-mir-3192,
hsa-mir-3194, hsa-mir-3197, hsa-mir-3198-2, hsa-mir-3199-2, hsa-mir-32, hsa-mir-3202-1, hsa-mir-320b-2, hsa-mir-326, hsa-mir-330, hsa-mir-335, hsa-mir-339, hsa-mir-33a, hsa-mir-33b, hsa-mir-340, hsa-mir-342, hsa-mir-34a, hsa-mir-34b, hsa-mir-34c, hsa-mir-3605, hsa-mir-3610, hsa-mir-3611, hsa-mir-3615, hsa-mir-3618, hsa-mir-3620, hsa-mir-363,
hsa-mir-3648-2, hsa-mir-3649, hsa-mir-3650, hsa-mir-3651, hsa-mir-3652, hsa-mir-3654, hsa-mir-3655, hsa-mir-3657, hsa-mir-3658, hsa-mir-365b, hsa-mir-3661, hsa-mir-3662, hsa-mir-3671, hsa-mir-3675, hsa-mir-3677, hsa-mir-3678, hsa-mir-3679, hsa-mir-3680-1, hsa-mir-3680-2, hsa-mir-3684, hsa-mir-3686, hsa-mir-3691, hsa-mir-3692, hsa-mir-3714, hsa-mir-378d-2,
hsa-mir-378i, hsa-mir-378j, hsa-mir-381, hsa-mir-3912, hsa-mir-3917, hsa-mir-3921, hsa-mir-3928, hsa-mir-3929, hsa-mir-3934, hsa-mir-3936, hsa-mir-3939, hsa-mir-3940, hsa-mir-3941, hsa-mir-3960, hsa-mir-3975, hsa-mir-3978, hsa-mir-423, hsa-mir-4251, hsa-mir-4252, hsa-mir-4256, hsa-mir-4257, hsa-mir-4258, hsa-mir-4263, hsa-mir-4273, hsa-mir-4276,
hsa-mir-4279, hsa-mir-4281, hsa-mir-4292, hsa-mir-4295, hsa-mir-4306, hsa-mir-4312, hsa-mir-4326, hsa-mir-4420, hsa-mir-4434, hsa-mir-4435-2, hsa-mir-4436b-1, hsa-mir-4440, hsa-mir-4441, hsa-mir-4444-1, hsa-mir-4448, hsa-mir-4449, hsa-mir-4450, hsa-mir-4453, hsa-mir-4455, hsa-mir-4457, hsa-mir-4458, hsa-mir-4467, hsa-mir-4469, hsa-mir-4471, hsa-mir-4476,
hsa-mir-4477a, hsa-mir-4477b, hsa-mir-4479, hsa-mir-4484, hsa-mir-4485, hsa-mir-4488, hsa-mir-4489, hsa-mir-4492, hsa-mir-4496, hsa-mir-4498, hsa-mir-449a, hsa-mir-449b, hsa-mir-449c, hsa-mir-4503, hsa-mir-4504, hsa-mir-4512, hsa-mir-4515, hsa-mir-4517, hsa-mir-4519, hsa-mir-451a, hsa-mir-4520-2, hsa-mir-4521, hsa-mir-4523, hsa-mir-4526, hsa-mir-4530,
hsa-mir-4534, hsa-mir-454, hsa-mir-4540, hsa-mir-4632, hsa-mir-4635, hsa-mir-4638, hsa-mir-4639, hsa-mir-4640, hsa-mir-4642, hsa-mir-4644, hsa-mir-4645, hsa-mir-4646, hsa-mir-4651, hsa-mir-4653, hsa-mir-4655, hsa-mir-4657, hsa-mir-4658, hsa-mir-4659a, hsa-mir-4660, hsa-mir-4661, hsa-mir-4663, hsa-mir-4665, hsa-mir-4666a, hsa-mir-4667, hsa-mir-4668,
hsa-mir-4669, hsa-mir-4671, hsa-mir-4673, hsa-mir-4674, hsa-mir-4676, hsa-mir-4677, hsa-mir-4678, hsa-mir-4680, hsa-mir-4685, hsa-mir-4690, hsa-mir-4695, hsa-mir-4706, hsa-mir-4707, hsa-mir-4710, hsa-mir-4712, hsa-mir-4714, hsa-mir-4715, hsa-mir-4716, hsa-mir-4720, hsa-mir-4721, hsa-mir-4722, hsa-mir-4723, hsa-mir-4725, hsa-mir-4726, hsa-mir-4727,
hsa-mir-4728, hsa-mir-4729, hsa-mir-4730, hsa-mir-4732, hsa-mir-4738, hsa-mir-4741, hsa-mir-4742, hsa-mir-4744, hsa-mir-4745, hsa-mir-4748, hsa-mir-4750, hsa-mir-4751, hsa-mir-4753, hsa-mir-4754, hsa-mir-4757, hsa-mir-4759, hsa-mir-4761, hsa-mir-4765, hsa-mir-4766, hsa-mir-4769, hsa-mir-4771-2, hsa-mir-4774, hsa-mir-4779, hsa-mir-4781, hsa-mir-4782,
hsa-mir-4784, hsa-mir-4786, hsa-mir-4787, hsa-mir-4789, hsa-mir-4795, hsa-mir-4796, hsa-mir-4800, hsa-mir-4801, hsa-mir-4802, hsa-mir-4803, hsa-mir-4804, hsa-mir-484, hsa-mir-486-1, hsa-mir-487b, hsa-mir-490, hsa-mir-497, hsa-mir-4999, hsa-mir-499a, hsa-mir-5000, hsa-mir-5001, hsa-mir-5004, hsa-mir-5009, hsa-mir-5047, hsa-mir-5088, hsa-mir-5089,
hsa-mir-5090, hsa-mir-5091, hsa-mir-5094, hsa-mir-5187, hsa-mir-5188, hsa-mir-5189, hsa-mir-5191, hsa-mir-5193, hsa-mir-5194, hsa-mir-5197, hsa-mir-539, hsa-mir-544a, hsa-mir-544b, hsa-mir-548a-3, hsa-mir-548aa-2, hsa-mir-548ac, hsa-mir-548ah, hsa-mir-548al, hsa-mir-548ar, hsa-mir-548aw, hsa-mir-548b, hsa-mir-548c, hsa-mir-548d-1, hsa-mir-548e, hsa-mir-548h-2,
hsa-mir-548l, hsa-mir-548o-2, hsa-mir-548s, hsa-mir-548u, hsa-mir-548z, hsa-mir-550a-1, hsa-mir-550a-2, hsa-mir-550a-3, hsa-mir-551b, hsa-mir-553, hsa-mir-555, hsa-mir-558, hsa-mir-5581, hsa-mir-5582, hsa-mir-5584, hsa-mir-5585, hsa-mir-5587, hsa-mir-561, hsa-mir-562, hsa-mir-564, hsa-mir-568, hsa-mir-5684, hsa-mir-569, hsa-mir-5690, hsa-mir-5692b,
hsa-mir-5692c-2, hsa-mir-5695, hsa-mir-5696, hsa-mir-5697, hsa-mir-5698, hsa-mir-5699, hsa-mir-570, hsa-mir-5700, hsa-mir-5703, hsa-mir-5704, hsa-mir-5705, hsa-mir-5706, hsa-mir-576, hsa-mir-578, hsa-mir-579, hsa-mir-580, hsa-mir-582, hsa-mir-583, hsa-mir-586, hsa-mir-588, hsa-mir-589, hsa-mir-590, hsa-mir-591, hsa-mir-593, hsa-mir-596,
hsa-mir-598, hsa-mir-601, hsa-mir-603, hsa-mir-6068, hsa-mir-607, hsa-mir-6070, hsa-mir-6073, hsa-mir-6076, hsa-mir-6081, hsa-mir-6084, hsa-mir-6088, hsa-mir-6089-1, hsa-mir-6089-2, hsa-mir-609, hsa-mir-611, hsa-mir-612, hsa-mir-6124, hsa-mir-6125, hsa-mir-613, hsa-mir-6131, hsa-mir-6132, hsa-mir-6133, hsa-mir-615, hsa-mir-616, hsa-mir-619,
hsa-mir-621, hsa-mir-623, hsa-mir-624, hsa-mir-625, hsa-mir-626, hsa-mir-628, hsa-mir-629, hsa-mir-630, hsa-mir-632, hsa-mir-633, hsa-mir-634, hsa-mir-635, hsa-mir-636, hsa-mir-638, hsa-mir-640, hsa-mir-641, hsa-mir-643, hsa-mir-644a, hsa-mir-647, hsa-mir-648, hsa-mir-6501, hsa-mir-6504, hsa-mir-6505, hsa-mir-6506, hsa-mir-6508,
hsa-mir-6511a-1, hsa-mir-6512, hsa-mir-6513, hsa-mir-6514, hsa-mir-6515, hsa-mir-6516, hsa-mir-652, hsa-mir-655, hsa-mir-658, hsa-mir-659, hsa-mir-661, hsa-mir-663a, hsa-mir-664a, hsa-mir-6719, hsa-mir-6726, hsa-mir-6728, hsa-mir-6730, hsa-mir-6732, hsa-mir-6733, hsa-mir-6734, hsa-mir-6736, hsa-mir-6737, hsa-mir-6739, hsa-mir-6741, hsa-mir-6742,
hsa-mir-6743, hsa-mir-6747, hsa-mir-6749, hsa-mir-6750, hsa-mir-6751, hsa-mir-6752, hsa-mir-6754, hsa-mir-6755, hsa-mir-6757, hsa-mir-6758, hsa-mir-6759, hsa-mir-6760, hsa-mir-6766, hsa-mir-6767, hsa-mir-6769a, hsa-mir-6770-1, hsa-mir-6770-3, hsa-mir-6772, hsa-mir-6773, hsa-mir-6775, hsa-mir-6776, hsa-mir-6777, hsa-mir-6779, hsa-mir-6780a, hsa-mir-6780b,
hsa-mir-6781, hsa-mir-6782, hsa-mir-6783, hsa-mir-6784, hsa-mir-6785, hsa-mir-6786, hsa-mir-6787, hsa-mir-6789, hsa-mir-6791, hsa-mir-6793, hsa-mir-6796, hsa-mir-6797, hsa-mir-6800, hsa-mir-6801, hsa-mir-6802, hsa-mir-6803, hsa-mir-6804, hsa-mir-6805, hsa-mir-6806, hsa-mir-6807, hsa-mir-6810, hsa-mir-6812, hsa-mir-6815, hsa-mir-6816, hsa-mir-6817,
hsa-mir-6820, hsa-mir-6821, hsa-mir-6825, hsa-mir-6826, hsa-mir-6827, hsa-mir-6830, hsa-mir-6831, hsa-mir-6832, hsa-mir-6834, hsa-mir-6835, hsa-mir-6836, hsa-mir-6838, hsa-mir-6839, hsa-mir-6840, hsa-mir-6842, hsa-mir-6844, hsa-mir-6845, hsa-mir-6847, hsa-mir-6848, hsa-mir-6849, hsa-mir-6850, hsa-mir-6851, hsa-mir-6852, hsa-mir-6853, hsa-mir-6854,
hsa-mir-6855, hsa-mir-6856, hsa-mir-6857, hsa-mir-6859-1, hsa-mir-6859-3, hsa-mir-6859-4, hsa-mir-6861, hsa-mir-6862-1, hsa-mir-6862-2, hsa-mir-6863, hsa-mir-6864, hsa-mir-6865, hsa-mir-6866, hsa-mir-6869, hsa-mir-6873, hsa-mir-6874, hsa-mir-6877, hsa-mir-6878, hsa-mir-6879, hsa-mir-6880, hsa-mir-6882, hsa-mir-6883, hsa-mir-6884, hsa-mir-6886, hsa-mir-6889,
hsa-mir-6892, hsa-mir-6893, hsa-mir-6894, hsa-mir-6895, hsa-mir-7-1, hsa-mir-7-3, hsa-mir-7108, hsa-mir-7109, hsa-mir-7110, hsa-mir-7111, hsa-mir-7112, hsa-mir-7150, hsa-mir-7155, hsa-mir-7158, hsa-mir-7160, hsa-mir-7161, hsa-mir-7515, hsa-mir-760, hsa-mir-761, hsa-mir-762, hsa-mir-7705, hsa-mir-7843, hsa-mir-7844, hsa-mir-7845, hsa-mir-7846,
hsa-mir-7848, hsa-mir-7849, hsa-mir-7851, hsa-mir-7854, hsa-mir-7974, hsa-mir-7976, hsa-mir-7977, hsa-mir-8055, hsa-mir-8059, hsa-mir-8072, hsa-mir-8075, hsa-mir-8077, hsa-mir-8089, hsa-mir-877, hsa-mir-885, hsa-mir-887, hsa-mir-889, hsa-mir-9-3, hsa-mir-921, hsa-mir-922, hsa-mir-92a-1, hsa-mir-92a-2, hsa-mir-92b, hsa-mir-93, hsa-mir-935,
hsa-mir-937, hsa-mir-939, hsa-mir-940, hsa-mir-941-1, hsa-mir-941-2, hsa-mir-941-3, hsa-mir-941-4, hsa-mir-941-5, hsa-mir-942, hsa-mir-943, hsa-mir-9898, hsa-mir-9902-1, hsa-mir-9902-2, hsa-mir-99a, hsa-mir-99b
